# MP:0000295 trabecula carnea hypoplasia

Organism: Mus musculus
Source: Enrichr library MGI Mammalian Phenotype 2017
Set type: genes associated with a phenotype

Genes (43):
- Rbpj (recombination signal binding protein for immunoglobulin kappa J region)
- Bmp10 (bone morphogenetic protein 10)
- Mapk7 (mitogen-activated protein kinase 7)
- Wasf2 (WASP family, member 2)
- Med24 (mediator complex subunit 24)
- Fadd (Fas associated via death domain)
- Wnk1 (WNK lysine deficient protein kinase 1)
- Tead1 (TEA domain family member 1)
- Mef2c (myocyte enhancer factor 2C)
- Zfp36l1 (zinc finger protein 36, C3H type-like 1)
- Ttn (titin)
- Dll4 (delta like canonical Notch ligand 4)
- Pdlim3 (PDZ and LIM domain 3)
- Itgav (integrin alpha V)
- Map3k3 (mitogen-activated protein kinase kinase kinase 3)
- Smyd1 (SET and MYND domain containing 1)
- Ubp1 (upstream binding protein 1)
- Rbp4 (retinol binding protein 4, plasma)
- Men1 (multiple endocrine neoplasia 1)
- Jarid2 (jumonji and AT-rich interaction domain containing 2)
- Foxh1 (forkhead box H1)
- Ankrd17 (ankyrin repeat domain 17)
- Calr (calreticulin)
- Pkp2 (plakophilin 2)
- Grk2 (G protein-coupled receptor kinase 2)
- Med1 (mediator complex subunit 1)
- Rxra (retinoid X receptor alpha)
- Csnk2a1 (casein kinase 2, alpha 1 polypeptide)
- Nodal (nodal growth differentiation factor)
- Slc8a1 (solute carrier family 8 (sodium/calcium exchanger), member 1)
- Gys1 (glycogen synthase 1, muscle)
- Ncoa6 (nuclear receptor coactivator 6)
- Tgfbr3 (transforming growth factor, beta receptor III)
- Jup (junction plakoglobin)
- Mycn (Mycn proto-oncogene, bHLH transcription factor)
- Myl7 (myosin, light polypeptide 7, regulatory)
- Shc1 (src homology 2 domain-containing transforming protein C1)
- Notch1 (notch 1)
- Tgfb2 (transforming growth factor, beta 2)
- Lats2 (large tumor suppressor 2)
- Txnrd2 (thioredoxin reductase 2)
- Fgf16 (fibroblast growth factor 16)
- Mecom (MDS1 and EVI1 complex locus)
